Dysentery
Homo sapiens, Enrichr library Jensen DISEASES

Set type: genes associated with a disease
Resource: http://diseases.jensenlab.org/

Genes (12):
PHB2, YJU2B, VIPR1, CD79A, CD40LG, RNF112, NHERF4, ANKRD49, USP32, UGGT1, MRAP, CYLC2
